Transcription factor: LMO4 (LIM domain only 4)
Species: Homo sapiens
Database: TFLink, small-scale evidence

Targets (6):
- BMP7 (bone morphogenetic protein 7): inferred by curator [TRRUST]; PMID 17452977, 29087512
- BRCA1 (BRCA1 DNA repair associated): inferred by curator [TRRUST]; PMID 12925972, 29087512, 11751867
- DLG4 (discs large MAGUK scaffold protein 4): inferred by curator [TRRUST]; PMID 29087512, 18424056
- ESR1 (estrogen receptor 1): inferred by curator [TRRUST]; PMID 16288053, 29087512
- LLGL1 (LLGL scribble cell polarity complex component 1): inferred by curator [TRRUST]; PMID 29087512, 18424056
- MTA1 (metastasis associated 1): inferred by curator [TRRUST]; PMID 16288053, 29087512
